Organism: Homo sapiens
Source: miEAA, NPInter mature

microRNAs (162):
hsa-miR-101-3p, hsa-miR-103a-2-5p, hsa-miR-106a-3p, hsa-miR-106b-3p, hsa-miR-10a-3p, hsa-miR-10b-3p, hsa-miR-1178-3p, hsa-miR-1180-3p, hsa-miR-1224-3p, hsa-miR-1228-3p, hsa-miR-1229-3p, hsa-miR-1237-3p, hsa-miR-1238-3p, hsa-miR-1245a, hsa-miR-1248, hsa-miR-1251-5p, hsa-miR-1252-5p, hsa-miR-1256, hsa-miR-125b-2-3p, hsa-miR-126-3p, hsa-miR-1260a, hsa-miR-1260b, hsa-miR-1279, hsa-miR-1284, hsa-miR-142-3p,
hsa-miR-154-3p, hsa-miR-155-3p, hsa-miR-15b-3p, hsa-miR-17-3p, hsa-miR-181a-3p, hsa-miR-181b-5p, hsa-miR-181c-3p, hsa-miR-181d-5p, hsa-miR-183-3p, hsa-miR-190a-5p, hsa-miR-190b-5p, hsa-miR-1910-5p, hsa-miR-194-5p, hsa-miR-200b-3p, hsa-miR-200c-3p, hsa-miR-2053, hsa-miR-2054, hsa-miR-20a-3p, hsa-miR-20b-3p, hsa-miR-21-3p, hsa-miR-26a-1-3p, hsa-miR-26a-2-3p, hsa-miR-26b-3p, hsa-miR-27a-3p, hsa-miR-27b-3p,
hsa-miR-29a-3p, hsa-miR-302a-3p, hsa-miR-302c-3p, hsa-miR-31-3p, hsa-miR-3121-3p, hsa-miR-3125, hsa-miR-3128, hsa-miR-3130-3p, hsa-miR-3132, hsa-miR-3143, hsa-miR-3145-3p, hsa-miR-3148, hsa-miR-3160-3p, hsa-miR-3163, hsa-miR-3164, hsa-miR-3171, hsa-miR-32-3p, hsa-miR-3202, hsa-miR-323b-3p, hsa-miR-329-3p, hsa-miR-331-3p, hsa-miR-335-3p, hsa-miR-338-3p, hsa-miR-33a-3p, hsa-miR-340-3p,
hsa-miR-342-3p, hsa-miR-34b-3p, hsa-miR-34c-3p, hsa-miR-362-3p, hsa-miR-365a-3p, hsa-miR-365b-3p, hsa-miR-369-3p, hsa-miR-373-3p, hsa-miR-379-3p, hsa-miR-380-3p, hsa-miR-411-3p, hsa-miR-423-3p, hsa-miR-4257, hsa-miR-4262, hsa-miR-4265, hsa-miR-4272, hsa-miR-4275, hsa-miR-4279, hsa-miR-4289, hsa-miR-429, hsa-miR-4290, hsa-miR-4325, hsa-miR-4326, hsa-miR-449c-3p, hsa-miR-450b-3p,
hsa-miR-452-3p, hsa-miR-466, hsa-miR-487a-3p, hsa-miR-490-3p, hsa-miR-492, hsa-miR-493-3p, hsa-miR-497-3p, hsa-miR-500a-3p, hsa-miR-504-5p, hsa-miR-508-3p, hsa-miR-513a-3p, hsa-miR-519d-3p, hsa-miR-526b-3p, hsa-miR-532-3p, hsa-miR-543, hsa-miR-548a-5p, hsa-miR-548b-3p, hsa-miR-548c-3p, hsa-miR-548d-3p, hsa-miR-548h-5p, hsa-miR-548i, hsa-miR-548j-5p, hsa-miR-548k, hsa-miR-548l, hsa-miR-548n,
hsa-miR-548u, hsa-miR-548w, hsa-miR-551b-3p, hsa-miR-554, hsa-miR-556-3p, hsa-miR-559, hsa-miR-5590-3p, hsa-miR-567, hsa-miR-568, hsa-miR-576-3p, hsa-miR-577, hsa-miR-578, hsa-miR-581, hsa-miR-583, hsa-miR-586, hsa-miR-590-3p, hsa-miR-599, hsa-miR-603, hsa-miR-615-3p, hsa-miR-616-3p, hsa-miR-625-3p, hsa-miR-628-3p, hsa-miR-630, hsa-miR-634, hsa-miR-641,
hsa-miR-653-5p, hsa-miR-656-3p, hsa-miR-671-3p, hsa-miR-758-3p, hsa-miR-767-3p, hsa-miR-802, hsa-miR-875-3p, hsa-miR-877-3p, hsa-miR-888-3p, hsa-miR-891b, hsa-miR-9-3p, hsa-miR-93-3p

microRNA set: ADAMTS1
